# response to metformin

Organism: Macaca mulatta
Source: Gene Ontology annotations
Aspect: biological process
Evidence codes: IEA electronic annotation

Any process that results in a change in state or activity of a cell or an organism (in terms of movement, secretion, enzyme production, gene expression, etc.) as a result of a metformin stimulus.

Genes annotated directly (2):
- GDF15 (growth differentiation factor 15): involved in, IEA
- GFRAL (GDNF family receptor alpha like): involved in, IEA

Identifier: GO:1901558
Parent terms: is a response to nitrogen compound
